Organism: Rattus norvegicus
Source: Gene Ontology annotations
Aspect: biological process
Evidence codes: IDA direct assay; ISO sequence orthology

Genes annotated directly (1):
- Kcnb1 (potassium voltage-gated channel subfamily B member 1): involved in, IDA PMID:19077057

Genes annotated directly: acts upstream of or within, ISO (4):
- Mir124-1 (microRNA 124-1)
- Mir124-2 (microRNA 124-2)
- Map2k7 (mitogen activated protein kinase kinase 7)
- Mir124-3 (microRNA 124-3)

Further genes annotated to more specific terms (6):
- Bag1 (BAG cochaperone 1)
- Crlf1 (cytokine receptor-like factor 1)
- Map2k4 (mitogen activated protein kinase kinase 4)
- Map3k12 (mitogen activated protein kinase kinase kinase 12)
- Vps54 (VPS54 subunit of GARP complex)
- Zpr1 (ZPR1 zinc finger)

GO term: regulation of motor neuron apoptotic process
Any process that modulates the frequency, rate or extent of motor neuron apoptotic process.
Identifier: GO:2000671
Synonyms: regulation of motoneuron apoptosis
Parent terms: is a regulation of neuron apoptotic process
Regulates: regulates motor neuron apoptotic process
Child terms with annotated genes: negative regulation of motor neuron apoptotic process (6)
